Organism: Homo sapiens
Source: Harmonizome dataset CTD Gene-Disease Associations
Set type: disease
Association: gene-disease associations by manual literature curation
Measurement: association by literature curation

Genes (310):
TP53, TSC1, GAPDH, ANXA1, CYP1B1, HOXD10, FGA, ANXA5, SIRT3, PPIA, HRAS, HOXD11, ICAM1, SOD2, IL18, KRT6B, DSPP, PTGS2, ADH7, TSC2, MRPL13, KRAS, PGAM1, HSPA8, MT1A,
ATP7B, UMPS, SFN, LGALS7, ENO1, HSPB1, PRTFDC1, CRYAB, RACK1, PIK3CA, VDAC2, TPI1, ADH1C, ANXA2, ADH1B, HOXA5, SERPINB3, PARP1, BCL2, NFKBIA, BCL2L1, CCNB1, CDKN1A, H2AX, CCND1,
CDK1, GCLC, MMP9, IL6, RELA, AKT1, CASP3, JUN, HMOX1, CXCL8, IGF1, BID, BBC3, EGFR, VEGFA, BIRC2, SERPINB2, MAPK8, TNF, IL1B, NQO1, NFKB1, FGF2, F3, SP1,
MYC, PMAIP1, CASP9, TNFSF10, CDKN1B, NME1, MMP2, NOS2, XRCC1, COL1A1, CSF2, ATF3, MAPK14, SCD, GSTT1, MAP2K1, PCNA, MKI67, CDKN2A, CCN2, MMP1, IFNG, ABCC1, BAD, STAT1,
SOD1, CTNNB1, CEBPB, GSTP1, ERBB2, XIAP, MGMT, MDM2, CASP7, BIRC5, BAX, MMP3, NFE2L2, GSR, ABCC2, CASP8, MAPK3, IGFBP3, PPARG, IL12B, TNFAIP3, LDLR, RAD51, MAPK1, TGFB1,
GPX2, THBS1, HIF1A, BDNF, NGF, KEAP1, CCL5, CFLAR, CAT, FOS, CCN1, TOP2A, CCND3, PPP1R15A, GSK3B, FASLG, CXCL2, DDIT3, TIMP1, CYP2E1, S100A4, IL7, TUBB, IL12A, CYP1A1,
KLF4, TRAF1, GADD45A, CD44, DPYD, GGT1, MAP1LC3B, SQSTM1, MAPK10, HNRNPA2B1, COL1A2, TNFRSF10B, CCNA2, IKBKG, GSTM1, CCN4, SLC2A2, CYP1A2, SLC3A2, CDK2, RAF1, MT2A, BIRC3, CASP2, LBP,
WT1, PRC1, IL2, CDC25C, PRKDC, HSPB8, CDC20, SLC2A1, PTK2, CYBA, TERT, ABCB1, GDF15, FANCG, AKT2, ABCC5, CXCL1, TGFBR3, RRM2, DDIT4L, LCP2, SOX18, MCL1, NOS3, CSF1,
IL4, BAK1, AGR2, CHI3L1, APLN, CD79A, CXCR4, BGN, CDK4, E2F1, CDH1, HSPA5, DIABLO, CXCL10, ID2, HDAC1, VCAM1, SAT1, LILRB4, C3, BECN1, CCNE1, ERCC1, RB1, TIMP2,
MAPK9, CYP3A4, CYCS, UBE2C, SNAI2, CXCL12, GCLM, PCF11, PRKCD, CP, EPRS1, CYP26B1, PLAU, NAIP, C1QA, POSTN, TNFSF9, FN1, SLC16A1, CASP4, CCNE2, GSTA4, STAT3, MAP2K4, FAS,
KLK3, TYMS, FOXO3, IFNAR2, DHFR, TRAF3IP3, XRCC5, KLF6, EDN1, IGFBP5, REV1, CCAR1, MALT1, TNFSF13, MPO, CALCA, TNFRSF1A, RPS6, GSTA3, ABCB6, UBE3A, CASP6, POU3F3, PROM1, TAP1,
ATP5F1A, EPO, ISG15, PIR, TJP3, FGF7, ID3, CYBB, GJA1, CTSS, HMMR, XDH, SLC7A11, BCL2L11, RELB, WEE1, DNMT1, IRS1, TLR1, TXNIP, ITGAM, MAP3K1, PECAM1, PLA2G2A, ARHGAP4,
COL3A1, IGFBP4, DUSP1, CHEK2, BSCL2, PKP2, CD274, BRCA1, BCL2A1, PPP1R1B

Gene set: Mouth Neoplasms
Link: http://ctdbase.org/detail.go?type=disease&acc=MESH:D009062
